GO term: negative regulation of nuclear receptor-mediated glucocorticoid signaling pathway
Species: Rattus norvegicus
Database: Gene Ontology annotations
Description: Any process that stops, prevents or reduces the frequency, rate or extent of nuclear receptor-mediated glucocorticoid signaling pathway.
Identifier: GO:2000323
Synonyms: negative regulation of glucocorticoid receptor signaling pathway; negative regulation of glucocorticoid receptor signalling pathway
Parent terms: is a negative regulation of intracellular steroid hormone receptor signaling pathway; is a regulation of nuclear receptor-mediated glucocorticoid signaling pathway
Regulates: negatively regulates nuclear receptor-mediated glucocorticoid signaling pathway
Aspect: biological process
Evidence codes: ISO sequence orthology; ISS sequence or structural similarity

Genes annotated directly (3):
- Crebrf (CREB3 regulatory factor): acts upstream of or within, ISO | involved in, ISO
- Nr3c1 (nuclear receptor subfamily 3, group C, member 1): acts upstream of or within, ISO
- Phb1 (prohibitin 1): involved in, ISO

Genes annotated directly: involved in, ISS; ISO (5):
Bmal1, Clock, Cry1, Cry2, Per1
